Gene set: Autonomic_nervous_system
Species: Homo sapiens
Database: Enrichr library Jensen TISSUES
Set type: genes or proteins expressed in a tissue or cell type
Resource: http://tissues.jensenlab.org/

Genes (70):
- ACE (angiotensin I converting enzyme)
- ACHE (acetylcholinesterase (Yt blood group))
- ADAM8 (ADAM metallopeptidase domain 8)
- ADCYAP1 (adenylate cyclase activating polypeptide 1)
- ADM (adrenomedullin)
- ADRB1 (adrenoceptor beta 1)
- AMY1A (amylase alpha 1A)
- AMY1B (amylase alpha 1B)
- AMY1C (amylase alpha 1C)
- ARTN (artemin)
- ASCL1 (achaete-scute family bHLH transcription factor 1)
- AVP (arginine vasopressin)
- BDNF (brain derived neurotrophic factor)
- CARTPT (CART prepropeptide)
- CCK (cholecystokinin)
- CHAT (choline O-acetyltransferase)
- CHGA (chromogranin A)
- CHRNA4 (cholinergic receptor nicotinic alpha 4 subunit)
- CNTF (ciliary neurotrophic factor)
- CRH (corticotropin releasing hormone)
- DBH (dopamine beta-hydroxylase)
- EDN1 (endothelin 1)
- EDN3 (endothelin 3)
- EDNRB (endothelin receptor type B)
- ENO2 (enolase 2)
- FOS (Fos proto-oncogene, AP-1 transcription factor subunit)
- G3V173
- GAL (galanin and GMAP prepropeptide)
- GAST (gastrin)
- GCG (glucagon)
- GDNF (glial cell derived neurotrophic factor)
- GFRA1 (GDNF family receptor alpha 1)
- GHRL (ghrelin and obestatin prepropeptide)
- GRP (gastrin releasing peptide)
- HAND2 (heart and neural crest derivatives expressed 2)
- HCRT (hypocretin neuropeptide precursor)
- HTR3A (5-hydroxytryptamine receptor 3A)
- HTR7 (5-hydroxytryptamine receptor 7)
- IL1B (interleukin 1 beta)
- IL6 (interleukin 6)
- INS (insulin)
- KANTR (KANTR integral membrane protein)
- KNG1 (kininogen 1)
- MC4R (melanocortin 4 receptor)
- NOS1 (nitric oxide synthase 1)
- NPS (neuropeptide S)
- NPY (neuropeptide Y)
- NRTN (neurturin)
- NTF3 (neurotrophin 3)
- NTRK1 (neurotrophic receptor tyrosine kinase 1)
- NTRK3 (neurotrophic receptor tyrosine kinase 3)
- NTS (neurotensin)
- OXT (oxytocin/neurophysin I prepropeptide)
- PDYN (prodynorphin)
- PHOX2A (paired like homeobox 2A)
- PHOX2B (paired like homeobox 2B)
- POMC (proopiomelanocortin)
- PPY (pancreatic polypeptide)
- PYY (peptide YY)
- RET (ret proto-oncogene)
- SCN9A (sodium voltage-gated channel alpha subunit 9)
- SLC18A3 (solute carrier family 18 member A3)
- SNCA (synuclein alpha)
- SST (somatostatin)
- SYP (synaptophysin)
- TH (tyrosine hydroxylase)
- TNF (tumor necrosis factor)
- UCHL1 (ubiquitin C-terminal hydrolase L1)
- VIP (vasoactive intestinal peptide)
- XK (X-linked Kx blood group antigen, Kell and VPS13A binding protein)
